inositol-1,4,5-trisphosphate 5-phosphatase activity
Aspergillus nidulans FGSC A4, Gene Ontology annotations

Catalysis of the reaction: 1D-myo-inositol 1,4,5-trisphosphate + H2O = 1D-myo-inositol 1,4-bisphosphate + phosphate.

Identifier: GO:0052658
Parent terms: is a inositol-polyphosphate 5-phosphatase activity
Aspect: molecular function
Evidence codes: IBA biological aspect of ancestor; IEA electronic annotation

Genes annotated directly (1):
- ANIA_08288 (SacI domain and endonuclease/exonuclease/phosphatase family protein): enables, IBA; IEA
